Disease: end stage renal disease
Species: Homo sapiens
Database: Alliance of Genome Resources disease annotations
Description: A chronic kidney disease is characterized by non-functioning kidneys, as the final stage in chronic kidney disease.
Identifier: DOID:783
Synonyms: chronic kidney failure; end stage kidney disease; end stage renal failure; ESRD; STAGE 5 CHRONIC KIDNEY DISEASE
Parent terms: is a chronic kidney disease
Child terms with annotated genes: Frasier syndrome (1)
Evidence codes: IAGP association of genotype and phenotype; IDA direct assay; IEA electronic annotation; IEP expression pattern; IMP mutant phenotype

Associated genes (146):
- ABCA1 (ATP binding cassette subfamily A member 1): marker via orthology, IEA based on Abca1 (Rno)
- ABCB1 (ATP binding cassette subfamily B member 1): marker via orthology, IEA based on Abcb1a (Rno) | implicated via orthology, IEA based on Abcb1b (Rno)
- ABCC2 (ATP binding cassette subfamily C member 2): implicated via orthology, IEA based on Abcc2 (Rno)
- ABCC3 (ATP binding cassette subfamily C member 3): marker via orthology, IEA based on Abcc3 (Rno)
- ABCG1 (ATP binding cassette subfamily G member 1): marker via orthology, IEA based on Abcg1 (Rno)
- ACAT1 (acetyl-CoA acetyltransferase 1): marker via orthology, IEA based on Acat1 (Rno)
- ACE (angiotensin I converting enzyme): implicated via orthology, IEA based on Ace (Rno) | implicated, IAGP PMID:20149750; IAGP PMID:16385653
- ADIPOQ (adiponectin, C1Q and collagen domain containing): marker via orthology, IEA based on Adipoq (Rno)
- ADIPOR1 (adiponectin receptor 1): marker via orthology, IEA based on Adipor1 (Rno)
- ADIPOR2 (adiponectin receptor 2): marker via orthology, IEA based on Adipor2 (Rno)
- ADRB2 (adrenoceptor beta 2): implicated, IDA PMID:9730702
- AGER (advanced glycosylation end-product specific receptor): marker, IEP PMID:21822023
- AGTR2 (angiotensin II receptor type 2): implicated, IAGP PMID:20149750
- ALB (albumin): marker, IEP PMID:11849406
- APOA1 (apolipoprotein A1): marker, IEP PMID:18079481; IEP PMID:22515595
- APOC2 (apolipoprotein C2): marker, IEP PMID:8139482
- APOC3 (apolipoprotein C3): marker, IEP PMID:8139482; IEP PMID:10822722
- APOE (apolipoprotein E): marker, IEP PMID:21332332
- ARG2 (arginase 2): marker via orthology, IEA based on Arg2 (Rno)
- BCL2 (BCL2 apoptosis regulator): implicated via orthology, IEA based on Bcl2 (Rno)
- BDKRB1 (bradykinin receptor B1): marker, IEP PMID:10604543 | implicated, IAGP PMID:9555662
- BECN1 (beclin 1): marker via orthology, IEA based on Becn1 (Rno)
- BGLAP (bone gamma-carboxyglutamate protein): marker, IEP PMID:20845051 | marker via orthology, IEA based on Bglap (Rno)
- BNIP3 (BCL2 interacting protein 3): marker via orthology, IEA based on Bnip3 (Rno)
- C6 (complement C6): implicated via orthology, IEA based on C6 (Rno)
- CASR (calcium sensing receptor): marker, IEP PMID:17537980
- CAT (catalase): marker via orthology, IEA based on Cat (Rno)
- CCL2 (C-C motif chemokine ligand 2): marker via orthology, IEA based on Ccl2 (Rno) | implicated, IAGP PMID:17982227
- CCL3 (C-C motif chemokine ligand 3): marker, IEP PMID:22613545
- CCL5 (C-C motif chemokine ligand 5): marker via orthology, IEA based on Ccl5 (Rno)
- CCR5 (C-C motif chemokine receptor 5): marker via orthology, IEA based on Ccr5 (Rno)
- CD2AP (CD2 associated protein): implicated via orthology, IEA based on Cd2ap (Mmu)
- CD40 (CD40 molecule): marker, IEP PMID:20846521 | implicated, IDA PMID:12941150
- CD40LG (CD40 ligand): marker, IEP PMID:19019166
- CFB (complement factor B): marker, IEP PMID:1837062
- CHGA (chromogranin A): implicated, IAGP PMID:18235090 | marker, IEP PMID:20730520
- COL1A1 (collagen type I alpha 1 chain): marker, IEP PMID:25782334
- COL3A1 (collagen type III alpha 1 chain): implicated, IAGP PMID:19424605
- COL4A3 (collagen type IV alpha 3 chain): implicated, IAGP PMID:19357112
- COL4A4 (collagen type IV alpha 4 chain): implicated, IAGP PMID:19357112
- CPT1A (carnitine palmitoyltransferase 1A): marker via orthology, IEA based on Cpt1a (Rno)
- CRP (C-reactive protein): marker, IEP PMID:22865783
- CSF1 (colony stimulating factor 1): marker, IEP PMID:11340249
- CTLA4 (cytotoxic T-lymphocyte associated protein 4): implicated, IAGP PMID:15708894
- CXCR1 (C-X-C motif chemokine receptor 1): marker, IEP PMID:20649681
- CXCR2 (C-X-C motif chemokine receptor 2): implicated, IAGP PMID:23615182
- CYBA (cytochrome b-245 alpha chain): marker via orthology, IEA based on Cyba (Rno)
- CYBB (cytochrome b-245 beta chain): marker via orthology, IEA based on Cybb (Rno)
- CYP1A1 (cytochrome P450 family 1 subfamily A member 1): marker via orthology, IEA based on Cyp1a1 (Rno) | implicated, IAGP PMID:23619522
- CYP2C18 (cytochrome P450 family 2 subfamily C member 18): marker via orthology, IEA based on Cyp2c11 (Rno)
- CYP2C8 (cytochrome P450 family 2 subfamily C member 8): implicated, IAGP PMID:18769365
- CYP3A4 (cytochrome P450 family 3 subfamily A member 4): marker via orthology, IEA based on Cyp3a2 (Rno)
- CYP3A43 (cytochrome P450 family 3 subfamily A member 43): marker via orthology, IEA based on Cyp3a2 (Rno)
- CYP3A5 (cytochrome P450 family 3 subfamily A member 5): marker via orthology, IEA based on Cyp3a2 (Rno)
- DDC (dopa decarboxylase): marker via orthology, IEA based on Ddc (Rno)
- DRD1 (dopamine receptor D1): implicated via orthology, IEA based on Drd1 (Rno)
- DRD2 (dopamine receptor D2): implicated, IAGP PMID:18366720
- EDN1 (endothelin 1): marker via orthology, IEA based on Edn1 (Rno)
- ENPP1 (ectonucleotide pyrophosphatase/phosphodiesterase 1): implicated, IAGP PMID:18184924
- EPOR (erythropoietin receptor): marker via orthology, IEA based on Epor (Rno)
- F2 (coagulation factor II, thrombin): implicated via orthology, IEA based on F2 (Rno)
- F5 (coagulation factor V): implicated, IAGP PMID:19520684
- FABP1 (fatty acid binding protein 1): marker via orthology, IEA based on Fabp1 (Rno)
- FABP2 (fatty acid binding protein 2): implicated, IAGP PMID:16249461
- FCGR2B (Fc gamma receptor IIb): marker, IEP PMID:15266033
- FGB (fibrinogen beta chain): implicated, IAGP PMID:19352213
- FN1 (fibronectin 1): marker, IEP PMID:6665521
- GCKR (glucokinase regulator): implicated, IMP PMID:21980298
- GHRL (ghrelin and obestatin prepropeptide): marker, IEP PMID:18809976
- GLO1 (glyoxalase I): implicated, IAGP PMID:20185929
- GSR (glutathione-disulfide reductase): marker, IEP PMID:20181004; IEP PMID:6463365
- GSTM1 (glutathione S-transferase mu 1): implicated, IAGP PMID:24339523
- GSTT1 (glutathione S-transferase theta 1): implicated, IAGP PMID:15492856
- GTPBP4 (GTP binding protein 4): implicated via orthology, IEA based on Gtpbp4 (Rno)
- HAMP (hepcidin antimicrobial peptide): marker, IEP PMID:19212416 | marker via orthology, IEA based on Hamp (Rno)
- HMGCR (3-hydroxy-3-methylglutaryl-CoA reductase): implicated via orthology, IEA based on Hmgcr (Rno)
- ICAM1 (intercellular adhesion molecule 1): marker via orthology, IEA based on Icam1 (Rno)
- IL1A (interleukin 1 alpha): implicated, IAGP PMID:12837270; IAGP PMID:12631337
- IL1B (interleukin 1 beta): implicated via orthology, IEA based on Il1b (Rno)
- IL1RN (interleukin 1 receptor antagonist): implicated, IAGP PMID:20551628; IAGP PMID:12837270; IAGP PMID:16766392; 1 more | marker, IEP PMID:16556139
- IL20 (interleukin 20): marker via orthology, IEA based on Il20 (Rno) | marker, IEP PMID:18639518
- INSIG2 (insulin induced gene 2): marker via orthology, IEA based on Insig2 (Rno)
- IRS1 (insulin receptor substrate 1): implicated via orthology, IEA based on Irs1 (Rno)
- ITGA8 (integrin subunit alpha 8): implicated, IAGP PMID:18277079
- ITGB3 (integrin subunit beta 3): implicated, IAGP PMID:19368146
- KEAP1 (kelch like ECH associated protein 1): marker via orthology, IEA based on Keap1 (Rno)
- KL (klotho): marker via orthology, IEA based on Kl (Rno) | marker, IEP PMID:11162628
- KLK1 (kallikrein 1): implicated, IAGP PMID:11849458
- LCAT (lecithin-cholesterol acyltransferase): implicated via orthology, IEA based on Lcat (Rno)
- LCN2 (lipocalin 2): marker, IEP PMID:22542304
- LEP (leptin): marker, IEP PMID:9294834
- LIPC (lipase C, hepatic type): implicated via orthology, IEA based on Lipc (Rno)
- LPIN1 (lipin 1): marker via orthology, IEA based on Lpin1 (Rno)
- LPL (lipoprotein lipase): marker via orthology, IEA based on Lpl (Rno)
- LRP2 (LDL receptor related protein 2): marker via orthology, IEA based on Lrp2 (Rno)
- MBL2 (mannose binding lectin 2): implicated, IAGP PMID:16801331
- MLXIPL (MLX interacting protein like): marker via orthology, IEA based on Mlxipl (Rno)
- MMP1 (matrix metallopeptidase 1): implicated, IAGP PMID:19221176
- MMP10 (matrix metallopeptidase 10): marker, IEP PMID:19886850
- MMP2 (matrix metallopeptidase 2): marker, IEP PMID:19886850
- MMP3 (matrix metallopeptidase 3): implicated, IAGP PMID:19221176
- MPO (myeloperoxidase): implicated, IDA PMID:20638167
- MSC (musculin): implicated, IAGP PMID:19929986
- MTHFR (methylenetetrahydrofolate reductase): implicated, IAGP PMID:25664255; IAGP PMID:14737040; IAGP PMID:17899317; 1 more
- MTOR (mechanistic target of rapamycin kinase): implicated via orthology, IEA based on Mtor (Rno)
- MYH9 (myosin heavy chain 9): implicated, IAGP PMID:19177153; IAGP PMID:19567477; IAGP PMID:18794854; 2 more
- NAT1 (N-acetyltransferase 1): marker via orthology, IEA based on Nat2 (Rno)
- NAT2 (N-acetyltransferase 2): marker via orthology, IEA based on Nat2 (Rno)
- NGF (nerve growth factor): implicated, IDA PMID:19169037
- NOS1 (nitric oxide synthase 1): implicated via orthology, IEA based on Nos1 (Rno)
- NOS3 (nitric oxide synthase 3): marker via orthology, IEA based on Nos3 (Rno) | implicated, IAGP PMID:12701818
- NPHS1 (NPHS1 adhesion molecule, nephrin): marker via orthology, IEA based on Nphs1 (Rno)
- NPPB (natriuretic peptide B): marker, IEP PMID:7606877
- NPPC (natriuretic peptide C): marker, IEP PMID:8117275; IEP PMID:8743538
- NR3C1 (nuclear receptor subfamily 3 group C member 1): marker via orthology, IEA based on Nr3c1 (Rno)
- OLR1 (oxidized low density lipoprotein receptor 1): marker via orthology, IEA based on Olr1 (Rno)
- PGF (placental growth factor): marker via orthology, IEA based on Pgf (Rno)
- PLA2G7 (phospholipase A2 group VII): marker, IEP PMID:16421163
- PLAU (plasminogen activator, urokinase): implicated, IDA PMID:17869326 | marker, IEP PMID:19926968; IEP PMID:22683425 | marker via orthology, IEA based on Plau (Rno)
- PLAUR (plasminogen activator, urokinase receptor): marker, IEP PMID:19926968
- POSTN (periostin): marker via orthology, IEA based on Postn (Rno)
- PPARG (peroxisome proliferator activated receptor gamma): implicated, IAGP PMID:18467141
- PTH (parathyroid hormone): marker, IEP PMID:23243213 | marker via orthology, IEA based on Pth (Rno)
- RELA (RELA proto-oncogene, NF-kB subunit): marker via orthology, IEA based on Rela (Rno)
- RETN (resistin): marker, IEP PMID:22421264
- RNLS (renalase, FAD dependent amine oxidase): marker, IEP PMID:15841207
- SCAF1 (SR-related CTD associated factor 1): marker via orthology, IEA based on Scaf1 (Rno)
- SCAP (SREBF chaperone): marker via orthology, IEA based on Scap (Rno)
- SCARB1 (scavenger receptor class B member 1): marker via orthology, IEA based on Scarb1 (Rno)
- SERPINE1 (serpin family E member 1): implicated via orthology, IEA based on Serpine1 (Rno)
- SLC22A2 (solute carrier family 22 member 2): marker via orthology, IEA based on Slc22a2 (Rno)
- SLC34A1 (solute carrier family 34 member 1): marker via orthology, IEA based on Slc34a1 (Rno)
- SLC9A5 (solute carrier family 9 member A5): implicated, IAGP PMID:10642288
- SOAT2 (sterol O-acyltransferase 2): implicated via orthology, IEA based on Soat2 (Rno)
- SREBF2 (sterol regulatory element binding transcription factor 2): marker via orthology, IEA based on Srebf2 (Rno)
- TGFB1 (transforming growth factor beta 1): marker via orthology, IEA based on Tgfb1 (Rno)
- THBD (thrombomodulin): marker, IEP PMID:21873362
- TLR2 (toll like receptor 2): marker, IEP PMID:20729266
- TLR4 (toll like receptor 4): marker, IEP PMID:20729266
- TNF (tumor necrosis factor): marker, IEP PMID:22266663
- TNFRSF11B (TNF receptor superfamily member 11b): marker, IEP PMID:21479768
- TNFRSF1A (TNF receptor superfamily member 1A): marker, IEP PMID:22266663
- TNFRSF1B (TNF receptor superfamily member 1B): marker, IEP PMID:22266663
- UCP2 (uncoupling protein 2): implicated, IAGP PMID:19406964; IAGP PMID:18242170
- VWF (von Willebrand factor): implicated, IDA PMID:21378155; IDA PMID:22189209 | marker, IEP PMID:22091998
- ZMIZ1 (zinc finger MIZ-type containing 1): implicated, IAGP PMID:19929986

Shown not to apply (6):
- BDKRB1 : not implicated, IAGP PMID:10809796
- IL1A : not implicated, IAGP PMID:20551628
- IL1B : not implicated, IAGP PMID:20551628
- MMP1 : not implicated, IAGP PMID:22401717
- MTHFR : not implicated, IAGP PMID:19520069
- SELL (selectin L): not implicated, IAGP PMID:22119815

Further genes annotated to more specific terms (1):
WT1
